cardiocyte differentiation (GO:0035051)
Danio rerio, FishEnrichr library GO Biological Process GeneRIF

Set type: genes linked to the term through PubMed papers that mention both

Genes (10):
kdm6ba kdm6bb mespaa notch1a nr2f1a qkia serpine1 tbx5a tpcn2 tpm3
